Organism: Pseudomonas aeruginosa PAO1
Source: Gene Ontology annotations
Aspect: biological process
Evidence codes: IMP mutant phenotype

Genes annotated directly (2):
- cupA1 (fimbrial subunit CupA1): involved in, IMP PMID:19638175
- cupA3 (usher CupA3): involved in, IMP PMID:19638175

Further genes annotated to more specific terms (65):
- alg44 (alginate biosynthesis protein Alg44)
- algD (GDP-mannose 6-dehydrogenase AlgD)
- algX (alginate biosynthesis protein AlgX)
- bifA (protein BifA)
- clpP1
- cupB1 (fimbrial subunit CupB1)
- cupB6 (fimbrial subunit CupB6)
- cupC1 (fimbrial subunit CupC1)
- estA (esterase)
- fgtA (flagellar glycosyl transferase FgtA)
- lasB (elastase LasB)
- lecB (fucose-binding lectin PA-IIL)
- lon (Lon protease)
- migA (alpha-1,6-rhamnosyltransferase MigA)
- PA0169 (hypothetical protein)
- PA0290 (hypothetical protein)
- PA0428 (ATP-dependent RNA helicase)
- PA0691 (hypothetical protein)
- PA1006 (hypothetical protein)
- PA1107 (hypothetical protein)
- PA1390 (glycosyl transferase family protein)
- PA1851 (hypothetical protein)
- PA2870 (hypothetical protein)
- PA3177 (hypothetical protein)
- PA3343 (hypothetical protein)
- PA4332 (hypothetical protein)
- PA4624 (hypothetical protein)
- PA4625 (hypothetical protein)
- PA4698 (hypothetical protein)
- PA4843 (two-component response regulator)
- PA5208 (hypothetical protein)
- PA5284 (hypothetical protein)
- PA5346 (hypothetical protein)
- PA5487 (hypothetical protein)
- pelA (hypothetical protein)
- pelB (pellicle/biofilm biosynthesis protein PelB)
- pelC (pellicle/biofilm biosynthesis outer membrane protein PelC)
- pelD (pellicle/biofilm biosynthesis protein PelD)
- pelE (pellicle/biofilm biosynthesis protein PelE)
- pelF (pellicle/biofilm biosynthesis glycosyltransferase PelF)
- pelG (pellicle/biofilm biosynthesis Wzx-like polysaccharide transporter PelG)
- pfpI (protease PfpI)
- pilA (type 4 fimbrial protein PilA)
- ppx (exopolyphosphatase)
- pslA (biofilm formation protein PslA)
- pslB (biofilm formation protein PslB)
- pslC (biofilm formation protein PslC)
- pslD (biofilm formation protein PslD)
- pslE (biofilm formation protein PslE)
- pslF (biofilm formation protein PslF)
- pslG (biofilm formation protein PslG)
- pslH (biofilm formation protein PslH)
- pslI (biofilm formation protein PslI)
- pslJ (biofilm formation protein PslJ)
- pslK (biofilm formation protein PslL)
- pslL (hypothetical protein)
- pstS (phosphate ABC transporter substrate-binding protein)
- purN (phosphoribosylglycinamide formyltransferase)
- pvdQ (acyl-homoserine lactone acylase PvdQ)
- tonB
- typA (regulatory protein TypA)
- wapR (alpha-1,3-rhamnosyltransferase WapR)
- wbpJ (glycosyl transferase WbpJ)
- wspR (two-component response regulator)
- xcpU (type II secretion system protein H)

GO term: cell aggregation
The clustering together and adhesion of initially separate cells to form an aggregate. Examples include the clustering of unicellular organisms or blood cells in suspension and the condensation of mesenchymal cells during cartilage formation.
Identifier: GO:0098743
Parent terms: is a cellular process
Child terms with annotated genes: aggregation of unicellular organisms (66)
